Organism: Caenorhabditis elegans
Source: Alliance of Genome Resources disease annotations
Evidence codes: IEA electronic annotation

Associated genes (1):
- ran-3 (Regulator of chromosome condensation): implicated via orthology, IEA based on RCC1 (Hsa)

Disease: infection-induced acute-onset axonal neuropathy
A motor neuron disease characterized by acute onset of progressive muscle weakness and axonal sensorimotor neuropathy following an infection or febrile episode in infancy or early childhood that has material basis in homozygous or compound heterozygous mutation in the RCC1 gene on chromosome 1p35. Affected individuals may have progressive cerebral and cerebellar atrophy and may have recurrent episodes resulting in loss of ambulation, long-term ventilatory support, or early death.
Identifier: DOID:0070798
Synonyms: IIAAN
Parent terms: is a autosomal recessive disease; is a motor neuron disease; is a axonal neuropathy
